# TRIF-dependent toll-like receptor signaling pathway (GO:0035666)

Organism: Mus musculus
Source: miEAA, GO Annotations indirect mature

microRNAs (26):
- mmu-miR-3470b
- mmu-miR-7017-5p
- mmu-miR-466c-3p
- mmu-miR-362-3p
- mmu-miR-425-5p
- mmu-miR-5627-5p
- mmu-miR-15a-5p
- mmu-miR-16-5p
- mmu-miR-182-5p
- mmu-miR-467f
- mmu-miR-582-3p
- mmu-miR-466f-3p
- mmu-miR-466o-3p
- mmu-miR-466p-3p
- mmu-miR-466q
- mmu-miR-27a-3p
- mmu-miR-466b-3p
- mmu-let-7e-5p
- mmu-miR-1b-5p
- mmu-miR-466m-3p
- mmu-miR-669c-3p
- mmu-miR-203-3p
- mmu-miR-329-3p
- mmu-miR-3097-5p
- mmu-miR-692
- mmu-miR-3067-5p
